Organism: Mus musculus
Source: Enrichr library MGI Mammalian Phenotype 2017
Set type: genes associated with a phenotype

Genes (20):
- Htra1 (HtrA serine peptidase 1)
- Cd68 (CD68 antigen)
- Cebpb (CCAAT/enhancer binding protein beta)
- Il20ra (interleukin 20 receptor, alpha)
- Lepr (leptin receptor)
- Snx10 (sorting nexin 10)
- Adrb2 (adrenergic receptor, beta 2)
- Camk4 (calcium/calmodulin-dependent protein kinase IV)
- Sost (sclerostin)
- Per2 (period circadian clock 2)
- Nos2 (nitric oxide synthase 2, inducible)
- Tnfrsf11a (tumor necrosis factor receptor superfamily, member 11a, NFKB activator)
- Fos (Fos proto-oncogene, AP-1 transcription factor subunit)
- Mir188 (microRNA 188)
- Gpr55 (G protein-coupled receptor 55)
- Cry2 (cryptochrome circadian regulator 2)
- THUMPD3-AS1
- Tnfsf11 (tumor necrosis factor (ligand) superfamily, member 11)
- Sbno2 (strawberry notch 2)
- Hivep3 (human immunodeficiency virus type I enhancer binding protein 3)

Gene list: MP:0010875 increased bone volume
